Buschke-Ollendorff syndrome
Homo sapiens, Rat Genome Database disease ontology annotations

A syndrome characterized by multiple subcutaneous nevi or nodules and osteopoikilosis that has material basis in heterozygous mutation in the LEMD3 gene on chromosome 12q14.3.

Identifier: DOID:0111536
Synonyms: BOS; dermatofibrosis lenticularis disseminata; dermatofibrosis lenticularis disseminata with osteopoikilosis; dermatoosteopoikilosis; disseminated dermatofibrosis with osteopoikilosis; LEMD3-RELATED CONDITION
Parent terms: is a autosomal dominant disease; is a syndrome; is a Isolated Osteopoikilosis
Evidence codes: EXP inferred from experiment; IAGP association of genotype and phenotype; IEP expression pattern

Genes annotated directly (2):
- LEMD3 (LEM domain containing 3): EXP from CTD; IAGP from ClinVar; IAGP from OMIM; 8 more
- ELN (elastin): IEP PMID:1629625

Shown not to apply (1):
- LEMD3 : no association, IAGP PMID:20083694
